Organism: Mus musculus
Source: miEAA, GO Annotations indirect mature

microRNAs (19):
- mmu-miR-136-5p
- mmu-miR-3473c
- mmu-miR-15a-5p
- mmu-miR-297a-5p
- mmu-miR-155-5p
- mmu-miR-1943-5p
- mmu-miR-324-3p
- mmu-miR-340-5p
- mmu-miR-301b-3p
- mmu-miR-335-5p
- mmu-miR-541-5p
- mmu-miR-9-5p
- mmu-miR-882
- mmu-miR-3473a
- mmu-miR-3473d
- mmu-miR-17-5p
- mmu-miR-674-5p
- mmu-miR-185-5p
- mmu-miR-7b-5p

microRNA set: tetraspanin-enriched microdomain (GO:0097197)
